GO term: polyadenylation-dependent ncRNA catabolic process
Species: Drosophila melanogaster
Database: Gene Ontology annotations
Description: The chemical reactions and pathways resulting in the breakdown of a noncoding RNA (ncRNA) molecule, initiated by the enzymatic addition of a sequence of adenylyl residues (polyadenylation) at the 3' end the target ncRNA.
Identifier: GO:0043634
Parent terms: is a polyadenylation-dependent RNA catabolic process
Aspect: biological process
Evidence codes: IBA biological aspect of ancestor; IEA electronic annotation; IMP mutant phenotype

Genes annotated directly (2):
- Trf4-1 (Topoisomerase related function 4-1): involved in, IMP PMID:18765642; IBA; IEA
- Trf4-2 (Topoisomerase related function 4-2): involved in, IBA
